Organism: Homo sapiens
Source: ChEA3, Enrichr query co-occurrence library
Content: the 300 genes that most often appear with the factor in gene lists submitted for enrichment analysis

Co-occurring genes (299):
NCOA3, HHAT, CTDSP2, BHLHE40, EGR1, LRIG1, ID3, TRAF3, PXDN, DDIT4, HOOK2, NREP, MARCKSL1, DDR2, HOOK1, DPYSL2, PDPK1, ITM2C, TXNIP, DDOST, GNPDA1, ZFHX3, NCOR2, MLF2, CCND1,
PRKCSH, CDKN1A, SOX4, LMO4, DHRS3, TP53INP1, ID2, RHOB, NFIB, MRTFA, RERE, SMIM29, CXXC5, JUN, NFIA, NFIX, CELSR1, TRIM8, PIGU, ARID1A, ZMIZ1, TUBA1A, CHD6, TNS3, YPEL2,
ZFP36L1, KLHL24, SGK1, THBS1, ARID5B, ADD3, KLF9, SLC7A5, IGFBP5, AURKB, FSCN1, PKN1, PTP4A3, GDF15, ZMYND8, CITED2, PLPP3, SERPINH1, TSC22D3, IRF2BPL, POLR1G, ID1, SORT1, MXD4, ULK1,
TIMP2, TINAGL1, PRNP, PIK3R1, FOS, SLC38A2, STMN1, ZNF608, AHNAK, MKNK2, JUNB, NFIC, BCL6, CCND2, DUSP6, NDRG1, SLC22A5, FGFR1, FASN, TP53INP2, YPEL3, MFGE8, SMAD3, F2R, GC,
SORL1, BTG1, PBX1, IRS2, ERRFI1, FOXN3, GSE1, ITPKB, IRF2BP2, DNPEP, CEBPB, ABCA1, MYH9, VIM, JUP, CTNNBIP1, PTPRF, H1-0, TGFBR3, PHLDA1, SLC2A1, EPRS1, H6PD, PHF21A, IGFBP4,
CCNG2, FYN, ZNF395, CIRBP, TSC22D1, NAV1, NEURL1, PHGDH, HSPB1, KLF6, GABARAPL1, DLEC1, SRCAP, CCN2, HSPG2, LFNG, NIBAN1, SERPINB8, PHC2, COL1A1, FADS1, DUSP12, TTYH3, PCDHB16, TCF7L2,
HP1BP3, SLC6A6, ABCB1, VEGFA, SH3PXD2A, SQSTM1, KCTD12, CMTM3, GBP2, ZBTB20, SESN2, CAMK2N1, HMGCS1, NAV2, E2F2, CSRP1, FOXO3, XBP1P1, MEF2D, IGF1R, JDP2, MAP3K1, AGRN, VGLL4, KLF13,
MYC, KDM5B, GALNT2, OSER1, FBXO32, PSAT1, FANCA, EFNA2, BTG2, FRMD4A, BMPR2, SMAD6, SESN3, SESN1, JARID2, GADD45A, UTRN, LCOR, PMEPA1, CD44, MCL1, CNN3, RASA3, FZD2, ZNF827,
PIP4K2A, S100A10, MELTF, INSIG1, KLF2, CEBPD, NRIP1, SATB1, IER3, TENT5C, CADM1, CDC42EP3, ATP2B4, PFKFB3, LTBP4, CKB, GATD3, DPYSL3, PDCD4, FNDC3B, SSBP3, CDK19, ZFP36L2, TMT1A, SPSB1,
SRMS, CLSTN1, WSB1, SSBP2, LONP1, FTH1, LDB2, MEX3B, ACTN1, TGFBI, AGO2, FSTL1, GLUL, CREBBP, RCC2, HMOX1, TRIB1, IQSEC1, PLXND1, NRP1, IRF1, NFKBIA, ATXN1, VCL, COL5A1,
NR2F2, PITRM1, SLC40A1, HSPA8, CSTB, SOCS2, TOB1, MAP7D1, JUND, CHAC1, ETS1, C1D, MIDN, GSN, SERPINE2, PIK3C2B, COLEC11, POLR1B, KCTD15, RHOBTB3, EEIG1, MDK, GASK1B, VSIG2, UBE4B,
LASP1, NEDD9, ZCCHC24, CYP1B1, SMARCA2, SOCS3, BMF, PBXIP1, MYADM, MYLK, CHEK2, MRPS12, NUPR1, ENC1, RXRA, ZFP36, SLC1A4, MTCH1, IVNS1ABP, SULF2, EEF2, KAT6B, CELSR2, CCN1

Transcription factor: ZNF362 (zinc finger protein 362)
